regulation of translational initiation
Macaca mulatta, Gene Ontology annotations

Any process that modulates the frequency, rate or extent of translational initiation.

Identifier: GO:0006446
Parent terms: is a regulation of translation
Regulates: regulates translational initiation
Child terms with annotated genes: regulation of translational initiation in response to stress (4); negative regulation of translational initiation (15); positive regulation of translational initiation (29); regulation of cytoplasmic translational initiation (7); regulation of translational initiation by tRNA modification (1)
Aspect: biological process
Evidence codes: IBA biological aspect of ancestor; IEA electronic annotation

Genes annotated directly (1):
- EIF2AK1 (eukaryotic translation initiation factor 2 alpha kinase 1): involved in, IEA; IBA

Genes annotated directly: involved in, IEA (16):
- NCBP2 (nuclear cap binding protein subunit 2)
- EIF3B (eukaryotic translation initiation factor 3 subunit B)
- METAP2 (methionyl aminopeptidase 2)
- PPP1R15A (protein phosphatase 1 regulatory subunit 15A)
- EIF4G2 (eukaryotic translation initiation factor 4 gamma 2)
- BZW1 (basic leucine zipper and W2 domains 1)
- EIF4G1 (eukaryotic translation initiation factor 4 gamma 1)
- EIF2B5 (eukaryotic translation initiation factor 2B subunit epsilon)
- EIF4G3 (eukaryotic translation initiation factor 4 gamma 3)
- EIF5B (eukaryotic translation initiation factor 5B)
- KLHL25 (kelch like family member 25)
- EIF5 (eukaryotic translation initiation factor 5)
- BZW2 (basic leucine zipper and W2 domains 2)
- ALKBH1 (alkB homolog 1, histone H2A dioxygenase)
- NCBP1 (nuclear cap binding protein subunit 1)
- EIF3K (eukaryotic translation initiation factor 3 subunit K)

Genes annotated directly: involved in, IBA (7):
A0A1D5R0P1, EIF2AK2, PAIP1, EIF3J, IMPACT, EIF2AK3, A0A5F7ZVA9

Further genes annotated to more specific terms (42):
- A0A1D5RGM0
- AGO2 (argonaute RISC catalytic component 2)
- AKT2 (AKT serine/threonine kinase 2)
- BOLL (boule homolog, RNA binding protein)
- C8H8orf88 (chromosome 8 C8orf88 homolog)
- DAZL (deleted in azoospermia like)
- DDX3X (DEAD-box helicase 3 X-linked)
- DHX29 (DExH-box helicase 29)
- DNAJC3 (DnaJ heat shock protein family (Hsp40) member C3)
- EIF2AK4 (eukaryotic translation initiation factor 2 alpha kinase 4)
- EIF2B1 (eukaryotic translation initiation factor 2B subunit alpha)
- EIF2B2 (eukaryotic translation initiation factor 2B subunit beta)
- EIF2B3 (eukaryotic translation initiation factor 2B subunit gamma)
- EIF2B4 (eukaryotic translation initiation factor 2B subunit delta)
- EIF2S1 (eukaryotic translation initiation factor 2 subunit alpha)
- EIF4E2 (eukaryotic translation initiation factor 4E family member 2)
- EIF4EBP1 (eukaryotic translation initiation factor 4E binding protein 1)
- EIF4EBP2 (eukaryotic translation initiation factor 4E binding protein 2)
- EIF4EBP3 (eukaryotic translation initiation factor 4E binding protein 3)
- GIGYF1 (GRB10 interacting GYF protein 1)
- GIGYF2 (GRB10 interacting GYF protein 2)
- HABP4 (hyaluronan binding protein 4)
- HHEX (hematopoietically expressed homeobox)
- KHDRBS1 (KH RNA binding domain containing, signal transduction associated 1)
- LARP1 (La ribonucleoprotein 1, translational regulator)
- LOC100271729 (uncharacterized LOC100271729)
- METTL3 (methyltransferase 3, N6-adenosine-methyltransferase complex catalytic subunit)
- MTOR (mechanistic target of rapamycin kinase)
- NCK1 (NCK adaptor protein 1)
- NCK2 (NCK adaptor protein 2)
- PAIP2 (poly(A) binding protein interacting protein 2)
- PAIP2B (poly(A) binding protein interacting protein 2B)
- PKP1 (plakophilin 1)
- PRRC2B (proline rich coiled-coil 2B)
- RPS6KB1 (ribosomal protein S6 kinase B1)
- RPS6KB2 (ribosomal protein S6 kinase B2)
- SH3BGRL (SH3 domain binding glutamate rich protein like)
- TPR (translocated promoter region, nuclear basket protein)
- UHMK1 (U2AF homology motif kinase 1)
- YTHDF1 (YTH N6-methyladenosine RNA binding protein F1)
- YTHDF2 (YTH N6-methyladenosine RNA binding protein F2)
- YTHDF3 (YTH N6-methyladenosine RNA binding protein F3)
